Organism: Mus musculus
Source: Mouse Genome Informatics, Mammalian Phenotype annotations of single-gene genotypes

Genes whose perturbation gives this phenotype (4):
- Rgs21 (regulator of G-protein signalling 21): Rgs21<tm1.2Dski>/Rgs21<tm1.2Dski> PMID:29701767
- Calhm3 (calcium homeostasis modulator 3): Calhm3<em1Jkf>/Calhm3<em1Jkf> PMID:29681531
- Trpm5 (transient receptor potential cation channel, subfamily M, member 5): Trpm5<tm1Sdmk>/Trpm5<tm1Sdmk> PMID:16355226
- Tmc4 (transmembrane channel-like gene family 4): Tmc4<em1Abek>/Tmc4<em1Abek> PMID:34429071

Phenotype: abnormal salty taste sensitivity
changes in the ability to perceive a particular flavor or suggestion of something salty by the chemoreceptors of the gustatory system
Identifier: MP:0004212
Parent terms: is a abnormal taste sensitivity
